# TLR4 (toll like receptor 4)

Organism: Homo sapiens
Source: TransmiR v3, literature

Activated microRNAs (2):
- hsa-mir-187: PMID 23071313
- hsa-mir-9: PMID 19289835

Repressed microRNAs (1):
- hsa-mir-27a: PMID 24835395
